MP:0000243 myoclonus
Mus musculus, Enrichr library MGI Mammalian Phenotype 2017

Set type: genes associated with a phenotype

Genes (24):
- Arx (aristaless related homeobox)
- Atxn7 (ataxin 7)
- Bsn (bassoon)
- Cacna2d2 (calcium channel, voltage-dependent, alpha 2/delta subunit 2)
- Cstb (cystatin B)
- Cit (citron)
- Efhc1 (EF-hand domain (C-terminal) containing 1)
- Eml1 (echinoderm microtubule associated protein like 1)
- Epm2a (epilepsy, progressive myoclonic epilepsy, type 2 gene alpha)
- Gabra1 (gamma-aminobutyric acid type A receptor subunit alpha 1)
- Gad2 (glutamic acid decarboxylase 2)
- Kcna1 (potassium voltage-gated channel, shaker-related subfamily, member 1)
- Kcnc2 (potassium voltage gated channel, Shaw-related subfamily, member 2)
- Kcnj11 (potassium inwardly rectifying channel, subfamily J, member 11)
- Myo5a (myosin VA)
- Neu1 (neuraminidase 1)
- Npas4 (neuronal PAS domain protein 4)
- Nrp2 (neuropilin 2)
- Plaur (plasminogen activator, urokinase receptor)
- Ppargc1a (peroxisome proliferative activated receptor, gamma, coactivator 1 alpha)
- Scn8a (sodium channel, voltage-gated, type VIII, alpha)
- Sgce (sarcoglycan, epsilon)
- Slc7a10 (solute carrier family 7 (cationic amino acid transporter, y+ system), member 10)
- Snap25 (synaptosomal-associated protein 25)
